# DPP4-DT

Organism: Homo sapiens
Source: Enrichr library lncHUB lncRNA Co-Expression
Set type: genes whose expression correlates most with the named gene across public RNA-seq samples
Resource: https://amp.pharm.mssm.edu/lnchub/

Genes (100):
- ARFGAP3 (ARF GTPase activating protein 3)
- SGMS1 (sphingomyelin synthase 1)
- TRPV6 (transient receptor potential cation channel subfamily V member 6)
- EPHX2 (epoxide hydrolase 2)
- ACADL (acyl-CoA dehydrogenase long chain)
- NIPAL3 (NIPA like domain containing 3)
- NCAPD3 (non-SMC condensin II complex subunit D3)
- ZNF615 (zinc finger protein 615)
- CNDP2 (carnosine dipeptidase 2)
- ARHGAP6 (Rho GTPase activating protein 6)
- PABPC1L2B (poly(A) binding protein cytoplasmic 1 like 2B)
- TSPAN1 (tetraspanin 1)
- CHRNA2 (cholinergic receptor nicotinic alpha 2 subunit)
- ALDH1A3 (aldehyde dehydrogenase 1 family member A3)
- PM20D2 (peptidase M20 domain containing 2)
- KLK3 (kallikrein related peptidase 3)
- ATP2C1 (ATPase secretory pathway Ca2+ transporting 1)
- PLPP1 (phospholipid phosphatase 1)
- TRPM4 (transient receptor potential cation channel subfamily M member 4)
- WWC1 (WW and C2 domain containing 1)
- RAB3B (RAB3B, member RAS oncogene family)
- NWD1 (NACHT and WD repeat domain containing 1)
- SCAND3 (SCAN domain containing 3)
- CUX2 (cut like homeobox 2)
- AMACR (alpha-methylacyl-CoA racemase)
- DNAJC3 (DnaJ heat shock protein family (Hsp40) member C3)
- RBM47 (RNA binding motif protein 47)
- ENTPD5 (ectonucleoside triphosphate diphosphohydrolase 5)
- NBR1 (NBR1 autophagy cargo receptor)
- C1QTNF3-AMACR (C1QTNF3-AMACR readthrough (NMD candidate))
- PLPP6 (phospholipid phosphatase 6)
- FAAH (fatty acid amide hydrolase)
- C1orf116 (chromosome 1 open reading frame 116)
- PGM3 (phosphoglucomutase 3)
- CPNE4 (copine 4)
- HOXB13 (homeobox B13)
- SORD (sorbitol dehydrogenase)
- ZNF350 (zinc finger protein 350)
- BBS4 (Bardet-Biedl syndrome 4)
- SLC44A4 (solute carrier family 44 member 4)
- SLC45A3 (solute carrier family 45 member 3)
- TRIM68 (tripartite motif containing 68)
- C1orf115 (chromosome 1 open reading frame 115)
- DMXL1 (Dmx like 1)
- DPP4 (dipeptidyl peptidase 4)
- RSPH3 (radial spoke head 3)
- ACP3 (acid phosphatase 3)
- GOLM1 (golgi membrane protein 1)
- TBL1Y (transducin beta like 1 Y-linked)
- PDE9A (phosphodiesterase 9A)
- ACAD8 (acyl-CoA dehydrogenase family member 8)
- TMPRSS2 (transmembrane serine protease 2)
- POTEM (POTE ankyrin domain family member M)
- MTREX (Mtr4 exosome RNA helicase)
- PNPLA7 (patatin like domain 7, lysophospholipase)
- ARG2 (arginase 2)
- AUH (AU RNA binding methylglutaconyl-CoA hydratase)
- TUT7 (terminal uridylyl transferase 7)
- NKX3-1 (NK3 homeobox 1)
- KLK4 (kallikrein related peptidase 4)
- TRPM8 (transient receptor potential cation channel subfamily M member 8)
- ERGIC1 (endoplasmic reticulum-golgi intermediate compartment 1)
- SLC17A5 (solute carrier family 17 member 5)
- STEAP2 (STEAP2 metalloreductase)
- SPDEF (SAM pointed domain containing ETS transcription factor)
- CHRM1 (cholinergic receptor muscarinic 1)
- HERPUD1 (homocysteine inducible ER protein with ubiquitin like domain 1)
- TCEA3 (transcription elongation factor A3)
- ANO7 (anoctamin 7)
- GUCY1A1 (guanylate cyclase 1 soluble subunit alpha 1)
- RNF41 (ring finger protein 41)
- ZNF613 (zinc finger protein 613)
- MPC2 (mitochondrial pyruvate carrier 2)
- PPP3CA (protein phosphatase 3 catalytic subunit alpha)
- HPN (hepsin)
- ELOVL7 (ELOVL fatty acid elongase 7)
- ZNF761 (zinc finger protein 761)
- GGT1 (gamma-glutamyltransferase 1)
- TMEM192 (transmembrane protein 192)
- SLC30A4 (solute carrier family 30 member 4)
- GLB1L3 (galactosidase beta 1 like 3)
- ABCC4 (ATP binding cassette subfamily C member 4 (PEL blood group))
- STEAP1 (STEAP family member 1)
- RWDD2A (RWD domain containing 2A)
- GLB1L2 (galactosidase beta 1 like 2)
- PABPC1L2A (poly(A) binding protein cytoplasmic 1 like 2A)
- ENDOD1 (endonuclease domain containing 1)
- FBXO25 (F-box protein 25)
- DHRS7 (dehydrogenase/reductase 7)
- CAMKK2 (calcium/calmodulin dependent protein kinase kinase 2)
- NAAA (N-acylethanolamine acid amidase)
- OR51E2 (olfactory receptor family 51 subfamily E member 2)
- RDH11 (retinol dehydrogenase 11)
- PDLIM5 (PDZ and LIM domain 5)
- SLC4A4 (solute carrier family 4 member 4)
- POTEH (POTE ankyrin domain family member H)
- KIAA0319L (KIAA0319 like)
- MIPEP (mitochondrial intermediate peptidase)
- TXNDC16 (thioredoxin domain containing 16)
- VTI1B (vesicle transport through interaction with t-SNAREs 1B)
